Organism: Homo sapiens
Source: miEAA, NPInter mature

microRNAs (11):
hsa-miR-10b-3p, hsa-miR-1270, hsa-miR-1324, hsa-miR-193b-3p, hsa-miR-195-3p, hsa-miR-27a-3p, hsa-miR-27b-3p, hsa-miR-3167, hsa-miR-34b-3p, hsa-miR-620, hsa-miR-649

microRNA set: LIMK2
